Organism: Mus musculus
Source: TFLink, small- and large-scale evidence (part 3 of 3)

Targets, continued:
Rab15, Rab17, Rab18, Rab1a, Rab20, Rab23, Rab24, Rab25, Rab26, Rab27b, Rab29, Rab2b, Rab30, Rab32, Rab33b, Rab34, Rab36, Rab38, Rab3a, Rab3b, Rab3d, Rab3gap2, Rab3il1, Rab40b, Rab40c,
Rab44, Rab4a, Rab5a, Rab5b, Rab5c, Rab5if, Rab6a, Rab7, Rab8a, Rab8b, Rab9, Rab9b, Rabep2, Rabepk, Rabgap1, Rabgap1l, Rabgef1, Rabggta, Rabggtb, Rabif, Rabl3, Rabl6, Rac1, Rac3, Rad1,
Rad17, Rad21, Rad23b, Rad50, Rad51, Rad51ap1, Rad51b, Rad51c, Rad51d, Rad54b, Rad54l, Rad54l2, Rad9b, Radil, Radx, Rae1, Raf1, Rai1, Rai14, Ralb, Ralbp1, Ralgapa1, Ralgapa2, Ralgapb, Ralgds,
Ralgps1, Ralgps2, Raly, Ramac, Ramacl, Ramp1, Ran, Ranbp1, Ranbp10, Ranbp2, Ranbp3, Ranbp9, Rangap1, Rap1b, Rap1gap, Rap1gap2, Rap2a, Rapgef1, Rapgef2, Rapgef3, Rapgef4, Rapgef6, Rapgefl1, Rara, Rarb,
Rarg, Rars1, Rars2, Rasa1, Rasal1, Rasal2, Rasd1, Rasd2, Rasgef1c, Rasgrp1, Rasgrp3, Rasl10a, Rasl11a, Rasl11b, Rassf1, Rassf10, Rassf2, Rassf3, Rassf5, Rassf6, Rassf7, Rassf8, Rassf9, Raver1, Rb1cc1,
Rbak, Rbbp4, Rbbp5, Rbbp6, Rbbp7, Rbbp8, Rbbp8nl, Rbbp9, Rbck1, Rbfox2, Rbfox3, Rbis, Rbks, Rbl1, Rbl2, Rbm10, Rbm11, Rbm12b2, Rbm14, Rbm15, Rbm15b, Rbm17, Rbm18, Rbm19, Rbm20,
Rbm22, Rbm25, Rbm26, Rbm27, Rbm33, Rbm34, Rbm38, Rbm39, Rbm42, Rbm43, Rbm47, Rbm48, Rbm4b, Rbm7, Rbm8a, Rbms1, Rbmx2, Rbmxl1, Rbp4, Rbpj, Rbpjl, Rbsn, Rbx1, Rc3h1, Rc3h2,
Rcan1, Rcan3, Rcbtb1, Rcbtb2, Rcc1, Rcc2, Rccd1, Rce1, Rchy1, Rcn1, Rcn2, Rcn3, Rcor2, Rcor3, Rdh10, Rdh11, Rdh12, Rdh13, Rdh5, Rdm1, Rdx, Recql4, Recql5, Reep3, Reep4,
Reep5, Rela, Relb, Relch, Rell1, Rell2, Reln, Rem2, Repin1, Reps1, Rer1, Rere, Resf1, Ret, Retreg1, Retreg2, Retreg3, Retsat, Rev1, Rev3l, Rex1bd, Rexo1, Rexo2, Rexo4, Rexo5,
Rfc2, Rfc4, Rfc5, Rfesd, Rffl, Rfk, Rflnb, Rfng, Rft1, Rfwd3, Rfx1, Rfx2, Rfx3, Rfx5, Rfx7, Rfxank, Rfxap, Rgl1, Rgl2, Rgma, Rgp1, Rgs10, Rgs11, Rgs12, Rgs19,
Rgs2, Rgs20, Rgs3, Rgs6, Rgs8, Rgs9, Rgs9bp, Rhbdd1, Rhbdd2, Rhbdf1, Rhbdf2, Rhbdl1, Rhbdl2, Rhbg, Rhd, Rheb, Rhoa, Rhob, Rhobtb1, Rhobtb3, Rhod, Rhoq, Rhot1, Rhot2, Rhou,
Rhpn1, Ribc1, Ric1, Ric3, Ric8a, Ric8b, Rictor, Rilp, Rilpl2, Rin1, Rin2, Rint1, Riok2, Riok3, Ripk1, Ripor2, Ripply1, Rit1, Rita1, Rlf, Rlim, Rln1, Rmc1, Rmdn1, Rmdn3,
Rmi1, Rmi2, Rmnd1, Rmnd5a, Rmnd5b, Rnase4, Rnaseh1, Rnaseh2a, Rnaseh2b, Rnaseh2c, Rnd1, Rnd2, Rnd3, Rnf10, Rnf111, Rnf113a2, Rnf114, Rnf115, Rnf121, Rnf122, Rnf123, Rnf126, Rnf128, Rnf13, Rnf130,
Rnf135, Rnf138, Rnf139, Rnf14, Rnf141, Rnf144a, Rnf144b, Rnf145, Rnf146, Rnf157, Rnf166, Rnf167, Rnf170, Rnf181, Rnf182, Rnf183, Rnf185, Rnf186, Rnf187, Rnf19a, Rnf19b, Rnf2, Rnf20, Rnf208, Rnf217,
Rnf220, Rnf225, Rnf227, Rnf25, Rnf31, Rnf34, Rnf38, Rnf39, Rnf44, Rnf6, Rnf7, Rnf8, Rnft1, Rnft2, Rnh1, Rnmt, Rnpep, Rnps1, Ro60, Robo2, Rock1, Rock2, Rom1, Romo1, Rora,
Rorc, Rp2, Rpa1, Rpa3, Rpf1, Rpgr, Rpgrip1l, Rph3al, Rpia, Rpl10, Rpl10a, Rpl12, Rpl13, Rpl13a, Rpl14, Rpl15, Rpl17, Rpl18, Rpl18a, Rpl19, Rpl21, Rpl22, Rpl22l1, Rpl23, Rpl23a,
Rpl24, Rpl26, Rpl27, Rpl27a, Rpl29, Rpl3, Rpl30, Rpl31, Rpl34, Rpl35, Rpl35a, Rpl36, Rpl36a, Rpl37, Rpl37a, Rpl38, Rpl41, Rpl5, Rpl7, Rpl7a, Rpl9, Rplp0, Rplp1, Rplp2, Rpn2,
Rpp25l, Rpp38, Rpp40, Rprd1a, Rprd2, Rps11, Rps12, Rps13, Rps14, Rps15, Rps15a, Rps16, Rps17, Rps19, Rps19bp1, Rps2, Rps20, Rps21, Rps23rg1, Rps24, Rps25, Rps26, Rps27, Rps27l, Rps29,
Rps3, Rps4x, Rps5, Rps6ka1, Rps6ka2, Rps6ka4, Rps6ka5, Rps6kb1, Rps6kc1, Rps7, Rps8, Rps9, Rpsa, Rptor, Rpusd1, Rragb, Rragc, Rras, Rrbp1, Rreb1, Rrm1, Rrm2b, Rrn3, Rrp1, Rrp12,
Rrp1b, Rrp36, Rrp7a, Rrp8, Rrp9, Rrs1, Rsad1, Rsad2, Rsbn1, Rsbn1l, Rsf1, Rsl1d1, Rsl24d1, Rsph1, Rsph14, Rsph3a, Rsph3b, Rsph4a, Rspo1, Rspry1, Rsrc1, Rsrc2, Rsrp1, Rsu1, Rtca,
Rtel1, Rtf2, Rtkn, Rtl6, Rtl8b, Rtn3, Rtn4, Rtn4ip1, Rtn4rl1, Rttn, Rubcn, Rufy2, Rufy3, Rufy4, Rundc1, Rundc3a, Runx1t1, Rusc1, Rusc2, Ruvbl2, Rwdd1, Rwdd2a, Rwdd4a, Rxfp4, Rxra,
Rxylt1, Ryk, S100a1, S100a13, S100a14, S100a16, S100a3, S100a4, S100a6, S100b, S100pbp, S1pr2, S1pr5, Sack1a, Sack1b, Sack1c, Sack1d, Sack1h, Sacs, Sae1, Safb, Safb2, Sag, Sall4, Samd1,
Samd10, Samd13, Samd14, Samd4, Samd5, Samd8, Samhd1, Samm50, Samtor, Sanbr, Sap30, Sap30bp, Sap30l, Sapcd2, Sar1a, Sar1b, Saraf, Sardh, Sarm1, Sarnp, Sart1, Sart3, Sash1, Sass6, Sat1,
Satb2, Saxo2, Saxo6, Saysd1, Sbds, Sbf1, Sbk1, Sbk2, Sbno1, Sc5d, Scaf1, Scaf11, Scaf4, Scaf8, Scai, Scamp1, Scamp4, Scap, Scara3, Scarb1, Scarb2, Scel, Scg5, Scgb1c1, Schip1,
Scin, Sclt1, Scly, Scmh1, Scml4, Scn3a, Scn5a, Scn9a, Scnm1, Scnn1a, Scnn1g, Sco1, Sco2, Scoc, Scp2, Scrib, Scrn2, Scrn3, Scx, Scyl1, Scyl2, Scyl3, Sdad1, Sdc1, Sdc2,
Sdc3, Sdc4, Sdcbp, Sdccag8, Sde2, Sdf2, Sdf2l1, Sdf4, Sdha, Sdhaf2, Sdhaf3, Sdhaf4, Sdhb, Sdhc, Sdhd, Sdk1, Sdk2, Sdr16c5, Sec11a, Sec11c, Sec14l1, Sec14l2, Sec16a, Sec22a, Sec22b,
Sec22c, Sec23a, Sec23b, Sec23ip, Sec24a, Sec24c, Sec31a, Sec61a1, Sec61a2, Sec61b, Sec61g, Sec63, Secisbp2, Secisbp2l, Seh1l, Sel1l, Sel1l3, Selenbp1, Selenbp2, Selenof, Selenoi, Selenok, Selenom, Selenot, Selenow,
Sema3b, Sema3c, Sema3f, Sema3g, Sema4a, Sema4b, Sema4c, Sema4d, Sema6a, Sema6c, Senp1, Senp2, Senp3, Senp5, Senp6, Senp7, Senp8, Sephs1, Sephs2, Septin1, Septin11, Septin2, Septin7, Septin9, Serac1,
Serbp1, Serf2, Sergef, Serhl, Serinc3, Serinc4, Serinc5, Serp1, Serpina3i, Serpina3j, Serpina3k, Serpina3m, Serpina9, Serpinb10, Serpinb11, Serpinb1a, Serpinb5, Serpinb6b, Serpinb6c, Serpinb8, Serpine1, Serpine2, Serpinh1, Serpini1, Sertad1,
Sertad2, Sertad3, Sertad4, Sesn1, Sesn2, Sesn3, Set, Setbp1, Setd1a, Setd2, Setd3, Setd5, Setd6, Setd7, Setdb2, Sez6, Sez6l, Sez6l2, Sf1, Sf3a1, Sf3a2, Sf3a3, Sf3b1, Sf3b2, Sf3b4,
Sf3b6, Sfmbt1, Sfr1, Sfrp4, Sfswap, Sft2d2, Sftpb, Sftpc, Sfxn1, Sfxn3, Sfxn4, Sfxn5, Sgcb, Sgcd, Sgip1, Sgk1, Sgms1, Sgms2, Sgo1, Sgo2, Sgpl1, Sgpp1, Sgpp2, Sgsm2, Sh2d3c,
Sh2d4a, Sh3bgr, Sh3bgrl, Sh3bgrl2, Sh3bgrl3, Sh3bp1, Sh3bp2, Sh3bp4, Sh3d19, Sh3gl1, Sh3gl3, Sh3glb2, Sh3kbp1, Sh3rf2, Sh3rf3, Sh3tc2, Sh3yl1, Shank2, Sharpin, Shb, Shc1, Shc4, Shcbp1l, Shf, Shisa4,
Shisa5, Shisa8, Shkbp1, Shld1, Shld2, Shmt1, Shoc2, Shprh, Shroom3, Siae, Siah1a, Siah1b, Sidt1, Sidt2, Sigirr, Siglec15, Sigmar1, Sik1, Sik2, Sik3, Sike1, Sil1, Sim2, Sin3a, Sinhcaf,
Sipa1l1, Sipa1l3, Siral2, Sirpa, Sirt1, Sirt4, Sirt6, Siva1, Six1, Six5, Ska1, Ska3, Ski, Skic8, Skil, Skp1, Slain2, Slbp, Slc10a6, Slc10a7, Slc11a1, Slc12a8, Slc12a9, Slc13a2, Slc13a4,
Slc14a1, Slc15a1, Slc15a2, Slc15a4, Slc16a10, Slc16a3, Slc16a5, Slc16a6, Slc16a9, Slc17a6, Slc18a1, Slc19a1, Slc19a2, Slc1a2, Slc1a4, Slc1a5, Slc20a1, Slc22a1, Slc22a15, Slc22a22, Slc22a23, Slc22a4, Slc22a5, Slc24a4, Slc25a10,
Slc25a11, Slc25a12, Slc25a13, Slc25a14, Slc25a15, Slc25a16, Slc25a20, Slc25a22, Slc25a23, Slc25a25, Slc25a27, Slc25a28, Slc25a29, Slc25a3, Slc25a30, Slc25a32, Slc25a34, Slc25a35, Slc25a36, Slc25a39, Slc25a4, Slc25a40, Slc25a42, Slc25a46, Slc25a47,
Slc25a51, Slc25a53, Slc26a11, Slc26a2, Slc26a6, Slc26a7, Slc26a9, Slc27a1, Slc27a2, Slc27a3, Slc27a4, Slc27a6, Slc29a1, Slc29a3, Slc2a1, Slc2a10, Slc2a12, Slc2a3, Slc2a5, Slc2a9, Slc30a5, Slc30a9, Slc31a1, Slc31a2, Slc33a1,
Slc33a2, Slc35a2, Slc35a3, Slc35a4, Slc35a5, Slc35b1, Slc35b2, Slc35b3, Slc35b4, Slc35c1, Slc35d1, Slc35e1, Slc35e2, Slc35f5, Slc35h1, Slc36a1, Slc36a4, Slc37a1, Slc38a1, Slc38a10, Slc38a12, Slc38a2, Slc38a3, Slc38a6, Slc38a7,
Slc38a9, Slc39a1, Slc39a11, Slc39a13, Slc39a3, Slc39a6, Slc39a8, Slc39a9, Slc3a2, Slc40a1, Slc41a1, Slc41a3, Slc43a1, Slc43a2, Slc44a1, Slc44a2, Slc44a3, Slc45a4, Slc46a3, Slc47a2, Slc48a1, Slc49a4, Slc4a1ap, Slc4a2, Slc4a3,
Slc4a7, Slc50a1, Slc52a2, Slc5a6, Slc60a1, Slc60a2a, Slc60a2b, Slc61a1, Slc66a1, Slc66a2, Slc66a3, Slc68a1, Slc68a2, Slc6a15, Slc6a19, Slc6a20a, Slc6a9, Slc71a2, Slc72a1, Slc75a1, Slc7a1, Slc7a11, Slc7a4, Slc7a5, Slc7a6,
Slc7a6os, Slc8b1, Slc9a1, Slc9a2, Slc9a5, Slc9a8, Slc9b2, Slc9d1, Slco1a7, Slco2a1, Slco2b1, Slco3a1, Slco4a1, Slco5a1, Slf1, Slf2, Slirp, Slk, Slmap, Slpi, Sltm, Slx1b, Slx4, Slx4ip, Slx9,
Smad1, Smad2, Smad3, Smad4, Smad5, Smad6, Smad7, Smad9, Smap2, Smarca4, Smarca5, Smarcal1, Smarcc1, Smarcd1, Smarcd2, Smarcd3, Smarce1, Smc1a, Smc2, Smc3, Smc5, Smc6, Smchd1, Smcr8, Smdt1,
Smg1, Smg6, Smg7, Smg9, Smim1, Smim10l1, Smim11, Smim12, Smim13, Smim14, Smim19, Smim20, Smim26, Smim33, Smim5, Smn1, Smndc1, Smo, Smoc2, Smox, Smpd1, Smpd2, Smpd3, Smpd4, Smpd5,
Smpdl3b, Smtn, Smu1, Smurf1, Smurf2, Smyd2, Smyd4, Smyd5, Snai2, Snai3, Snap29, Snapc1, Snapc2, Snapc3, Snapc5, Sncaip, Snd1, Snf8, Snhg16, Snip1, Snn, Snorc, Snrk, Snrnp25, Snrnp27,
Snrnp35, Snrnp40, Snrnp48, Snrnp70, Snrpa, Snrpb2, Snrpd2, Snrpd3, Snrpe, Snrpg, Sntb2, Snu13, Snupn, Snx1, Snx11, Snx12, Snx13, Snx14, Snx15, Snx16, Snx17, Snx18, Snx21, Snx24, Snx25,
Snx27, Snx3, Snx30, Snx32, Snx33, Snx5, Snx6, Snx7, Snx8, Sobp, Socs1, Socs2, Socs3, Socs4, Socs5, Sod1, Sod2, Son, Sorbs2, Sorcs3, Sord, Sort1, Sos1, Sos2, Sostdc1,
Sowahc, Sox1, Sox11, Sox12, Sox21, Sox4, Sox7, Sox8, Sox9, Sp1, Sp2, Sp3, Sp4, Spaca1, Spaca6, Spaca7b, Spag11, Spag5, Spag9, Sparc, Spart, Spast, Spata17, Spata2, Spata20,
Spata2l, Spata33, Spata6, Spata6l, Spata7, Spats2l, Spc25, Spcs1, Spcs2, Spdye4b, Specc1, Spef1l, Spg11, Spg7, Sphk1, Sphk2, Spin1, Spin4, Spindoc, Spink4, Spint1, Spint2, Spire2, Spmap2l, Spock2,
Spon1, Spon2, Spop, Spout1, Sppl2b, Sppl3, Spr, Spred1, Spred2, Spred3, Spring1, Sprr1a, Spry2, Spry4, Spryd3, Spryd7, Spsb1, Spsb2, Spsb3, Spsb4, Sptan1, Sptb, Sptbn1, Sptbn4, Sptlc2,
Sptssa, Spty2d1, Sqle, Sra1, Srbd1, Src, Srcap, Srcin1, Srd5a1, Srd5a3, Srebf1, Srebf2, Srek1ip1, Srf, Srfbp1, Srgap2, Srgap3, Sri, Srl, Srp19, Srp68, Srp72, Srp9, Srpk2, Srpra,
Srprb, Srr, Srrm1, Srrm2, Srrm3, Srrt, Srsf1, Srsf10, Srsf11, Srsf2, Srsf4, Srsf5, Srsf7, Srsf9, Ss18l1, Ss18l2, Ssb, Ssbp1, Ssbp2, Ssbp3, Ssc4d, Ssc5d, Ssh2, Ssmem1, Ssna1,
Ssr1, Ssr3, Ssr4, Ssu72, Ssx2ip, St13, St14, St18, St3gal2, St3gal3, St3gal4, St3gal5, St6galnac2, St6galnac6, St7l, Stac2, Stag1, Stag2, Stag3, Stam, Stam2, Stambpl1, Stap2, Stard13, Stard3,
Stard3nl, Stard4, Stard5, Stard6, Stard7, Stard9, Stat3, Stat5a, Stat5b, Stat6, Stau1, Stbd1, Steap3, Steap4, Stfa3, Stil, Stim1, Stim2, Sting1, Stip1, Stk10, Stk11, Stk11ip, Stk24, Stk25,
Stk32a, Stk32c, Stk33, Stk35, Stk36, Stk39, Stk4, Stk40, Stkld1, Stmn1, Stn1, Stom, Stoml1, Stoml2, Ston1, Ston2, Stox2, Stpg1, Stpg2, Stra6, Strada, Stradb, Strap, Strbp, Strip1,
Strip2, Strn3, Strn4, Stt3a, Stt3b, Stub1, Stum, Stx12, Stx16, Stx17, Stx18, Stx3, Stx4a, Stx7, Stx8, Stxbp1, Stxbp2, Stxbp3, Stxbp4, Stxbp5, Stxbp6, Styxl1, Sub1, Sucla2, Suclg1,
Suclg2, Suco, Sufu, Sugct, Sugp1, Sugp2, Sugt1, Sult2b1, Sult6b1, Sumf2, Sumo2, Sumo3, Sun1, Sun2, Suox, Supt16, Supt5, Supt7l, Supv3l1, Surf4, Surf6, Susd2, Susd6, Suv39h2, Suz12,
Sv2b, Sval2, Svil, Svopl, Swap70, Swi5, Swt1, Syap1, Syce2, Syde2, Syf2, Syk, Sympk, Syn3, Syncrip, Syndig1, Syne3, Syngap1, Syngr2, Syngr4, Synj1, Synj2, Synm, Synpo, Syp,
Sypl1, Sys1, Syt14, Syt16, Syt2, Syt3, Syt7, Syt8, Syt9, Sytl1, Syvn1, Szrd1, Szt2, Taar3, Tab1, Tab2, Tab3, Tacc2, Tacc3, Taco1, Tacr1, Tada1, Tada2a, Tada3, Taf10,
Taf12, Taf13, Taf15, Taf1a, Taf1c, Taf1d, Taf3, Taf4, Taf4b, Taf5, Taf5l, Taf6, Taf6l, Taf9, Tagln, Tagln2, Tamalin, Tamm41, Tanc1, Tanc2, Tango6, Taok1, Taok2, Tapt1, Tarbp1,
Tarbp2, Tars1, Tars2, Tars3, Tas2r143, Tasor, Tasor2, Tatdn1, Tatdn2, Tatdn3, Tax1bp1, Taz, Tbc1d10a, Tbc1d10b, Tbc1d13, Tbc1d14, Tbc1d15, Tbc1d16, Tbc1d17, Tbc1d20, Tbc1d22a, Tbc1d24, Tbc1d31, Tbc1d4, Tbc1d5,
Tbc1d7, Tbc1d8, Tbc1d8b, Tbc1d9, Tbc1d9b, Tbcb, Tbccd1, Tbcd, Tbce, Tbk1, Tbl1x, Tbl1xr1, Tbl2, Tbl3, Tbp, Tbpl1, Tbrg1, Tbrg4, Tbx3, Tc2n, Tcaf1, Tcaf2, Tcaim, Tcea1, Tcea2,
Tceal1, Tceal9, Tceanc, Tceanc2, Tcerg1, Tcf25, Tcf4, Tcf7l2, Tchp, Tcim, Tcirg1, Tcof1, Tcp1, Tcta, Tcte2, Tctn1, Tctn3, Tdp1, Tdp2, Tdrd3, Tdrd5, Tdrd7, Tdrd9, Tead2, Tec,
Tecpr1, Tecpr2, Tecr, Tedc1, Teddm2, Tef, Tefm, Tek, Tekt2, Ten1, Tenm2, Tenm4, Tent2, Tent4a, Tent4b, Tent5a, Tent5b, Tent5d, Tepsin, Terf1, Terf2, Terf2ip, Tesmin, Tet2, Tet3,
Tex14, Tex2, Tex261, Tex264, Tex30, Tfap2c, Tfap2e, Tfap4, Tfb2m, Tfcp2, Tfcp2l1, Tfdp2, Tfeb, Tff2, Tfg, Tfip11, Tfpt, Tfrc, Tg, Tgfb2, Tgfb3, Tgfbi, Tgfbr2, Tgfbrap1, Tgif1,
Tgm1, Tgm2, Tgoln1, Tha1, Thada, Thap12, Thap2, Thap4, Thap7, Thbs1, Thbs3, Them4, Them5, Thg1l, Thnsl1, Thoc1, Thoc2, Thoc3, Thoc6, Thra, Thrap3, Thrsp, Thsd1, Thsd7a, Thtpa,
Thumpd1, Thumpd3, Thy1, Thyn1, Tia1, Tial1, Tiam1, Tiam2, Ticam1, Tigar, Tigd5, Timcc, Timm10, Timm10b, Timm13, Timm17a, Timm17b, Timm21, Timm22, Timm23, Timm44, Timm50, Timm9, Timmdc1, Timp2,
Tinf2, Tiparp, Tipin, Tiprl, Tirap, Tjp1, Tjp2, Tk1, Tkt, Tlcd1, Tlcd2, Tlcd3a, Tlcd4, Tlcd5, Tle1, Tle2, Tle3, Tle4, Tle6, Tln1, Tlr2, Tlr3, Tlx3, Tm2d1, Tm2d3,
Tm4sf1, Tm6sf1, Tm9sf1, Tm9sf2, Tm9sf4, Tmbim1, Tmbim4, Tmbim6, Tmc1, Tmc6, Tmc8, Tmcc1, Tmcc2, Tmcc3, Tmco1, Tmco4, Tmed1, Tmed10, Tmed2, Tmed3, Tmed5, Tmed7, Tmeff2, Tmem100, Tmem101,
Tmem102, Tmem106b, Tmem107, Tmem108, Tmem109, Tmem11, Tmem115, Tmem116, Tmem120a, Tmem120b, Tmem123, Tmem125, Tmem126a, Tmem126b, Tmem128, Tmem129, Tmem131, Tmem131l, Tmem132a, Tmem135, Tmem139, Tmem140, Tmem141, Tmem143, Tmem147,
Tmem151a, Tmem161b, Tmem164, Tmem165, Tmem167b, Tmem168, Tmem169, Tmem170, Tmem170b, Tmem175, Tmem176a, Tmem176b, Tmem177, Tmem179b, Tmem18, Tmem183a, Tmem184a, Tmem184c, Tmem185b, Tmem19, Tmem191, Tmem192, Tmem198, Tmem198b, Tmem203,
Tmem204, Tmem205, Tmem208, Tmem209, Tmem210, Tmem214, Tmem216, Tmem218, Tmem219, Tmem220, Tmem222, Tmem223, Tmem229a, Tmem229b, Tmem232, Tmem240, Tmem242, Tmem243, Tmem245, Tmem248, Tmem25, Tmem256, Tmem258, Tmem259, Tmem260,
Tmem33, Tmem35b, Tmem37, Tmem39a, Tmem41b, Tmem42, Tmem43, Tmem44, Tmem50b, Tmem51, Tmem53, Tmem59, Tmem60, Tmem62, Tmem63a, Tmem63b, Tmem64, Tmem65, Tmem72, Tmem79, Tmem80, Tmem86a, Tmem87a, Tmem87b, Tmem89,
Tmem8b, Tmem9, Tmem94, Tmem95, Tmem97, Tmf1, Tmod2, Tmod4, Tmpo, Tmprss13, Tmprss9, Tmt1a, Tmt1a3, Tmtc1, Tmtc2, Tmtc3, Tmtc4, Tmub2, Tmx1, Tmx3, Tmx4, Tnc, Tnfaip1, Tnfaip3, Tnfaip8,
Tnfaip8l1, Tnfaip8l2, Tnfaip8l3, Tnfrsf11b, Tnfrsf12a, Tnfrsf18, Tnfrsf1a, Tnfrsf22, Tnfrsf23, Tnfrsf4, Tnfsf11, Tnfsf12, Tnfsf13, Tnfsf18, Tnip1, Tnip2, Tnk1, Tnk2, Tnks2, Tnni1, Tnpo1, Tnpo2, Tnpo3, Tnrc18, Tnrc6a,
Tnrc6b, Tnrc6c, Tns1, Tns2, Tns3, Tns4, Tob2, Toe1, Togaram1, Togaram2, Tollip, Tom1, Tom1l1, Tom1l2, Tomm20, Tomm22, Tomm40, Tomm6, Tomm7, Tomm70a, Tomt, Top1, Top1mt, Top2b, Top3a,
Top3b, Top6bl, Topbp1, Topors, Tor1a, Tor1aip1, Tor1aip2, Tor2a, Tor3a, Tor4a, Tox3, Tox4, Tp63, Tpcn1, Tpd52, Tpd52l1, Tpgs2, Tpi1, Tpm1, Tpm3, Tpm4, Tpmt, Tpp1, Tpp2, Tppp,
Tppp3, Tpr, Tprg1l, Tprkb, Tprn, Tpst1, Tpst2, Tpt1, Tra2a, Tra2b, Trabd2b, Tradd, Traf1, Traf3ip2, Traf3ip3, Traf4, Traf5, Traf7, Trafd1, Traip, Traj58, Trak1, Trak2, Tram1, Tram2,
Trap1, Trappc1, Trappc10, Trappc11, Trappc13, Trappc14, Trappc2, Trappc2b, Trappc2l, Trappc3, Trappc3l, Trappc6a, Trappc6b, Trappc8, Trappc9, Trbc1, Trbj2-3, Trbj2-4, Trbj2-5, Trbj2-7, Trbv31, Trex1, Trib1, Trib2, Trib3,
Trim13, Trim14, Trim16, Trim2, Trim23, Trim24, Trim25, Trim27, Trim29, Trim3, Trim32, Trim44, Trim46, Trim47, Trim58, Trim59, Trim63, Trim65, Trim66, Trim67, Trim69, Trim8, Trim9, Trio, Triobp,
Trip10, Trip11, Trip13, Trip4, Trip6, Triqk, Trir, Trmo, Trmt1, Trmt10a, Trmt10c, Trmt11, Trmt112, Trmt13, Trmt1l, Trmt2a, Trmt44, Trmt6, Trmt61a, Trmt9b, Trmu, Trnau1ap, Trnp1, Trnt1, Troap,
Trp53, Trp53bp1, Trp53bp2, Trp53i11, Trp53i13, Trp53inp1, Trp53inp2, Trp53rka, Trpc4ap, Trpm1, Trpm4, Trpm8, Trpt1, Trpv2, Trpv4, Trrap, Trub1, Trub2, Tsacc, Tsc1, Tsc22d2, Tsc22d3, Tsc22d4, Tsen15, Tsen34,
Tsfm, Tsg101, Tsga10, Tshz1, Tsku, Tsn, Tsnaxip1, Tspan1, Tspan12, Tspan13, Tspan14, Tspan15, Tspan17, Tspan18, Tspan3, Tspan31, Tspan4, Tspan5, Tspo, Tspyl1, Tspyl2, Tspyl3, Tspyl4, Tssc4, Tst,
Tstd2, Ttbk2, Ttc1, Ttc12, Ttc13, Ttc14, Ttc16, Ttc17, Ttc19, Ttc21a, Ttc21b, Ttc22, Ttc23, Ttc3, Ttc32, Ttc33, Ttc38, Ttc39a, Ttc39b, Ttc39d, Ttc4, Ttc7, Ttc7b, Ttc8, Ttc9c,
Ttf1, Ttk, Ttll10, Ttll12, Ttll13, Ttll4, Ttll5, Ttll9, Ttpa, Ttyh2, Ttyh3, Tuba1a, Tuba1b, Tuba1c, Tuba3a, Tuba4a, Tuba8, Tubb2b, Tubb4b, Tubb5, Tubd1, Tubg1, Tubg2, Tubgcp2, Tubgcp3,
Tubgcp4, Tubgcp6, Tuft1, Tulp3, Tusc1, Tusc3, Tut1, Tut4, Tut7, Tvp23b, Twf1, Twf2, Twsg1, Txlna, Txlng, Txn1, Txn2, Txndc11, Txndc12, Txndc15, Txndc16, Txndc17, Txndc2, Txndc5, Txndc9,
Txnip, Txnl4a, Txnl4b, Txnrd1, Txnrd3, Tyms, Tyro3, Tysnd1, Tyw1, Tyw3, Tyw5, Tzmp1, U2af1, U2surp, Uap1, Uap1l1, Uba3, Uba5, Uba52, Uba6, Ubac1, Ubac2, Ubald1, Ubald2, Ubap2,
Ubap2l, Ubash3b, Ubb, Ubc, Ube2a, Ube2b, Ube2c, Ube2d1, Ube2d2a, Ube2d3, Ube2e2, Ube2e3, Ube2f, Ube2fb, Ube2g1, Ube2h, Ube2i, Ube2j2, Ube2k, Ube2l3, Ube2n, Ube2q1, Ube2q2, Ube2s, Ube2v1,
Ube2v2, Ube2w, Ube2z, Ube3a, Ube3c, Ube3d, Ube4a, Ubfd1, Ubl3, Ubl5, Ublcp1, Ubn1, Ubn2, Ubp1, Ubqln1, Ubqln4, Ubr1, Ubr2, Ubr4, Ubr5, Ubr7, Ubtd1, Ubtd2, Ubxn1, Ubxn10,
Ubxn11, Ubxn4, Ubxn6, Ubxn7, Uchl1, Uchl3, Uchl5, Uck1, Uck2, Uckl1, Ucp2, Uevld, Ufl1, Ufsp1, Ugcg, Ugdh, Uggt1, Uggt2, Ugp2, Ugt1a1, Ugt1a6a, Uhrf1, Uhrf2, Ulbp1, Ulk2,
Ulk3, Ulk4, Umad1, Umps, Unc119, Unc119b, Unc13a, Unc13b, Unc13d, Unc45a, Unc50, Unc5a, Unc5b, Unc5c, Ung, Unk, Unkl, Upb1, Upf1, Upf2, Upf3a, Upk2, Upp1, Upp2, Uprt,
Uqcc1, Uqcc2, Uqcc3, Uqcc4, Uqcc6, Uqcr11, Uqcrb, Uqcrc1, Uqcrfs1, Uqcrh, Uqcrq, Urah, Urb2, Urm1, Usb1, Use1, Usf1, Usf2, Usf3, Ush1g, Ushbp1, Uso1, Usp1, Usp10, Usp12,
Usp14, Usp15, Usp16, Usp18, Usp19, Usp2, Usp20, Usp21, Usp22, Usp28, Usp29, Usp3, Usp30, Usp31, Usp32, Usp33, Usp34, Usp35, Usp36, Usp37, Usp38, Usp4, Usp40, Usp42, Usp45,
Usp46, Usp48, Usp49, Usp5, Usp53, Usp54, Usp6nl, Usp8, Usp9x, Uspl1, Utp11, Utp14a, Utp15, Utp18, Utp20, Utp25, Utp3, Utp4, Uvrag, Uvssa, Uxs1, Uxt, Vac14, Vamp1, Vamp4,
Vangl1, Vangl2, Vapa, Vars1, Vash2, Vasn, Vasp, Vav2, Vbp1, Vcf1, Vcf2, Vcl, Vcp, Vcpip1, Vcpkmt, Vdac1, Vdac2, Vdac3, Vdr, Vegfa, Vegfd, Vezt, Vgll3, Vgll4, Vhl,
Vim, Vipas39, Vipr1, Virma, Vkorc1, Vkorc1l1, Vma12, Vma21, Vma22, Vmac, Vmn1r4, Vmp1, Vnn3, Vpreb1a, Vps13a, Vps13b, Vps13d, Vps16, Vps25, Vps26a, Vps26c, Vps28, Vps29, Vps33a, Vps35,
Vps35l, Vps37a, Vps37c, Vps37d, Vps41, Vps45, Vps4b, Vps51, Vps53, Vps72, Vps8, Vrk1, Vrk2, Vrk3, Vsig10l, Vsig8, Vsnl1, Vstm5, Vtcn1, Vti1a, Vti1b, Vwa1, Vwa2, Vwa3b, Vwa5b1,
Vwa7, Vwa8, Vwc2, Vwf, Wac, Wapl, Wars1, Wars2, Wasf1, Washc1, Washc3, Washc4, Washc5, Wasl, Wbp11, Wbp2, Wbp4, Wdcp, Wdfy1, Wdfy2, Wdhd1, Wdpcp, Wdr1, Wdr11, Wdr12,
Wdr17, Wdr18, Wdr25, Wdr26, Wdr3, Wdr33, Wdr35, Wdr37, Wdr38, Wdr4, Wdr41, Wdr43, Wdr44, Wdr45, Wdr45b, Wdr48, Wdr53, Wdr54, Wdr5b, Wdr6, Wdr70, Wdr73, Wdr74, Wdr75, Wdr76,
Wdr81, Wdr82, Wdr83, Wdr83os, Wdr89, Wdr90, Wdr91, Wdr95, Wdtc1, Wee1, Wfdc12, Wfdc2, Wfdc3, Wfikkn1, Wfikkn2, Wfs1, Whrn, Wipf1, Wipf2, Wipi1, Wipi2, Wiz, Wls, Wnk1, Wnk4,
Wnt10a, Wnt11, Wnt5a, Wnt7a, Wnt9a, Wrap53, Wrap73, Wrn, Wrnip1, Wsb1, Wsb2, Wscd2, Wtap, Wwc1, Wwc2, Wwox, Wwp1, Wwp2, Wwtr1, Xab2, Xbp1, Xdh, Xiap, Xkr7, Xkr8,
Xndc1, Xntrpc, Xpc, Xpnpep1, Xpnpep3, Xpo1, Xpo4, Xpo5, Xpo6, Xpo7, Xpot, Xrcc1, Xrcc2, Xrcc3, Xrcc6, Xrn1, Xrra1, Xtbd1, Xxylt1, Xylt1, Xylt2, Yae1d1, Yap1, Yars1, Yars2,
Ybx1, Ybx3, Ydjc, Yes1, Yif1a, Yif1b, Yipf1, Yipf2, Yipf3, Yipf5, Yipf6, Yjefn3, Ykt6, Ylpm1, Yme1l1, Yod1, Ypel1, Ypel5, Yrdc, Ythdc1, Ythdf1, Ythdf2, Ywhae, Ywhag, Ywhah,
Ywhaq, Ywhaz, Yy1, Yy2, Zbed4, Zbed6, Zbtb1, Zbtb11, Zbtb12, Zbtb14, Zbtb16, Zbtb17, Zbtb18, Zbtb20, Zbtb24, Zbtb25, Zbtb26, Zbtb3, Zbtb37, Zbtb38, Zbtb40, Zbtb41, Zbtb44, Zbtb45, Zbtb47,
Zbtb48, Zbtb49, Zbtb5, Zbtb6, Zbtb7a, Zbtb7b, Zbtb7c, Zbtb8os, Zbtb9, Zc2hc1a, Zc3h10, Zc3h11a, Zc3h13, Zc3h15, Zc3h18, Zc3h3, Zc3h4, Zc3h6, Zc3h7a, Zc3h8, Zc4h2, Zcchc14, Zcchc17, Zcchc2, Zcchc3,
Zcchc7, Zcchc8, Zcwpw1, Zdhhc1, Zdhhc12, Zdhhc13, Zdhhc14, Zdhhc16, Zdhhc18, Zdhhc20, Zdhhc23, Zdhhc24, Zdhhc4, Zdhhc5, Zdhhc6, Zdhhc7, Zdhhc8, Zer1, Zfand1, Zfand2a, Zfand2b, Zfand3, Zfand5, Zfas1, Zfat,
Zfc3h1, Zfhx2, Zfp1, Zfp101, Zfp106, Zfp110, Zfp112, Zfp119a, Zfp12, Zfp120, Zfp128, Zfp141, Zfp142, Zfp143, Zfp146, Zfp148, Zfp157, Zfp174, Zfp180, Zfp184, Zfp189, Zfp2, Zfp207, Zfp213, Zfp217,
Zfp219, Zfp235, Zfp236, Zfp24, Zfp248, Zfp251, Zfp26, Zfp260, Zfp27, Zfp273, Zfp277, Zfp280b, Zfp280d, Zfp282, Zfp292, Zfp296, Zfp30, Zfp319, Zfp322a, Zfp326, Zfp329, Zfp335, Zfp346, Zfp354b, Zfp358,
Zfp36, Zfp365, Zfp367, Zfp369, Zfp36l2, Zfp37, Zfp382, Zfp383, Zfp384, Zfp385a, Zfp386, Zfp39, Zfp395, Zfp398, Zfp408, Zfp41, Zfp426, Zfp428, Zfp429, Zfp438, Zfp442, Zfp444, Zfp446, Zfp451, Zfp46,
Zfp462, Zfp467, Zfp472, Zfp473, Zfp503, Zfp51, Zfp511, Zfp513, Zfp516, Zfp523, Zfp524, Zfp553, Zfp560, Zfp563, Zfp566, Zfp568, Zfp574, Zfp575, Zfp579, Zfp592, Zfp593, Zfp597, Zfp598, Zfp60, Zfp607b,
Zfp608, Zfp609, Zfp612, Zfp619, Zfp62, Zfp622, Zfp623, Zfp639, Zfp64, Zfp644, Zfp646, Zfp652, Zfp653, Zfp655, Zfp661, Zfp664, Zfp667, Zfp668, Zfp68, Zfp687, Zfp688, Zfp689, Zfp69, Zfp691, Zfp696,
Zfp7, Zfp703, Zfp704, Zfp706, Zfp707, Zfp708, Zfp712, Zfp715, Zfp719, Zfp738, Zfp740, Zfp746, Zfp747, Zfp748, Zfp764l1, Zfp768, Zfp771, Zfp777, Zfp784, Zfp787, Zfp788, Zfp790, Zfp809, Zfp810, Zfp821,
Zfp830, Zfp839, Zfp846, Zfp865, Zfp866, Zfp868, Zfp87, Zfp871, Zfp874b, Zfp879, Zfp91, Zfp93, Zfp938, Zfp940, Zfp941, Zfp945, Zfp948, Zfp949, Zfp954, Zfp956, Zfp958, Zfp963, Zfp975, Zfp994, Zfpl1,
Zfpm2, Zfyve16, Zfyve21, Zfyve26, Zfyve27, Zfyve28, Zgpat, Zgrf1, Zhx1, Zhx2, Zhx3, Zkscan17, Zkscan2, Zkscan3, Zkscan5, Zkscan6, Zmat1, Zmat2, Zmat3, Zmiz1, Zmiz2, Zmpste24, Zmym2, Zmym3, Zmym4,
Zmym5, Zmym6, Zmynd11, Zmynd12, Zmynd8, Znfx1, Zng1, Znhit1, Znhit3, Znhit6, Znrd2, Znrf1, Znrf2, Znrf3, Zranb1, Zranb2, Zrsr2-ps1, Zscan12, Zscan2, Zscan20, Zscan21, Zscan25, Zscan26, Zscan29, Zswim1,
Zswim3, Zswim4, Zswim6, Zswim7, Zswim8, Zswim9, Zw10, Zwint, Zxdc, Zyx, Zzef1, Zzz3

Transcription factor: Nfib (nuclear factor I/B)
